prostaglandin secretion
Sus scrofa, Gene Ontology annotations

The regulated release of a prostaglandin, any of a group of biologically active metabolites which contain a cyclopentane ring, from a cell or a tissue.

Identifier: GO:0032310
Parent terms: is a prostaglandin transport; is a signal release; is a icosanoid secretion; is a lipid export from cell
Aspect: biological process
Evidence codes: IEA electronic annotation; ISS sequence or structural similarity

Genes annotated directly (2):
- LEP (leptin): involved in, ISS; IEA
- NOS2 (nitric oxide synthase 2): involved in, ISS; IEA
